Organism: Homo sapiens
Source: Enrichr library DisGeNET
Set type: genes associated with a disease
Resource: https://www.disgenet.org

Genes (17):
CLDN8, ELK3, EPHB1, GNAS, GNAS-AS1, KLHL3, NR3C2, REN, S100A6, SCNN1A, SCNN1B, SCNN1G, SGK1, SLC6A2, STX16, WNK1, WNK4

Gene list: Pseudohypoaldosteronism, Type I
